# hsa-miR-1468

Organism: Homo sapiens
Source: Enrichr library TargetScan microRNA 2017
Set type: predicted targets of a microRNA
Resource: http://www.targetscan.org/

Genes (619):
YWHAG, MINAR1, TMEM120B, CSNK1D, TMEM221, OPRK1, NUP153, TRIM44, ID1, PXDN, SLC26A9, PRPF39, MXRA7, UBE2Z, FAM157A, PTPN5, CELF2, CCND2, UBL4A, ARHGAP35, KLF1, PRR5L, KIF21B, FEZ2, RSPO4,
PRR20A, TEC, GABBR2, CERKL, INPP5F, RFLNB, RPL27A, LARGE1, TRIM9, TSPAN9, PPP6R3, PABIR2, VTI1A, KLHDC10, ZNF395, GRM1, ERAP1, CLLU1, NLGN3, ENAH, RCN1, PDCD5, ZMYM4, RMND5A, SSPN,
POLR2C, PRKD2, CBX5, SBF1, MESD, LINC03122, NTN1, SOCS3, PMAIP1, GLO1, WDR26, SSRP1, CAMK2G, NSMCE4A, CBFA2T2, MAP3K2, COX8C, MAP3K5, ATP9A, ALKBH3, UTS2B, DDX54, RFX6, EIF3F, HACE1,
LEPROT, SIRT7, KCNN3, PACC1, DNM1L, TMEM245, OLFML2A, SLC22A8, SOAT1, TTLL11, PTBP3, PERP, MITF, CYYR1, CBLN2, SCG3, ZNF546, WWC3, GRID1, SAP30L, FCER2, GLI3, CD83, PRKCQ, CLEC2D,
GPR26, CCDC32, SRSF2, TARDBP, MRGPRF, FOXP1, GPR39, UFSP2, FOXN3, ZBTB7A, MIP, SOX11, TSHZ3, MTRNR2L3, FAF2, GTPBP10, PSEN1, DCTN5, ZNF250, GABPAP1, LGALS8, ZNF784, ASPN, ST8SIA3, ZC3H4,
ORAI2, PRR20B, MPRIP, ST3GAL4, FUBP3, NRG1, SHC3, AKAP19, ATAD1, TEX2, TM9SF4, TTC39C, PAPOLB, RAB3D, CCDC83, SHROOM3, ATG2B, OLIG2, PPP1R9A, KMT2C, UBXN7, ZSCAN29, SV2A, GOLGA8A, PECAM1,
CACNG4, DLST, SEMA3D, NUDT21, PEX14, IFITM10, DLGAP4, DTNA, PDHB, HNRNPAB, ZNF213, GRIN2D, HDX, RNF126, DHFR, DERL2, VANGL1, B3GALNT2, ZNF512, SPRY1, LRCH1, ITPRIPL2, LOXL2, PCBP1, UBN1,
TMEM44, AGO4, NYAP1, CAMKMT, PLA2G12A, SUMO1, TRAF6, TM4SF20, STXBP5L, CNTN5, MED13L, ZC3H12D, MYO5B, LRRTM2, GPATCH8, PRKX, LCORL, CDH6, TSPEAR, DCP2, LEMD2, PRR20C, CA10, ADAMTS2, MTRNR2L6,
KIAA1671, AFF3, FREM1, STAM, ARL4C, LHFPL2, ADAMTS9, BOD1, CRPPA, PCBP2, ADGRF4, NPAS3, SORCS1, ERBB4, SKI, TPCN1, SPTLC2, COX19, ATP11AUN, RBM33, CHRNB2, MRPL47, HEXIM1, RBM41, RAD51B,
TVP23A, NUB1, RHD, ATF7IP2, MED19, LPAR1, FLT1, SATB2, SRD5A3, CNTNAP3B, SYT10, ZNF33A, AGAP1, PIF1, WTAP, GK5, MTRNR2L1, DNAJA2, GSTM3, NXPH1, SAMD8, ZFHX2, ING5, ZNF146, CNDP2,
PLAG1, RDM1, PHF20, BMP6, TCN2, KLHL29, GET1, LRRC15, EHD2, FBXL3, PTPRD, MCTP2, PODXL2, PAPPA, PTGFR, CACTIN, AKT3, H3-5, PIKFYVE, TFAP2B, SLC9A8, IL7, BCAS1, HMBOX1, NANOG,
DEF8, FBXO34, ATP8A1, RBM24, NIN, AKR1A1, STX3, DDAH1, IL12B, APOL4, EDNRB, PHF21A, FMNL3, STX17, SNN, PCDH19, AAK1, MS4A6E, TET3, ARHGAP19, GARIN1B, MUCL3, N4BP3, CCPG1, UQCRQ,
KIAA0753, PTPRQ, ITGA6, IPMK, LSM7, ASCL2, ERC1, SLC5A1, USP1, FRK, PHIP, MED12L, TGFBR1, C5orf63, MSR1, HOXB13, RAB3B, PRRT2, CLEC3A, ZXDC, TMEM170B, FOXE1, TFCP2L1, LRP8, ZDHHC7,
TAF8, NCAM1, MSRB1, PSMG1, RAB10, TSPYL5, IFNGR1, AARD, WFDC5, NFIX, NSMAF, TTI1, SLC25A15, MPND, NHLRC4, IGFBP2, PCYOX1, MALL, CNPY1, TLCD1, GDPD1, FXR1, TCAF1, FARP1, IGFBPL1,
MZT1, EMILIN3, MAP7, CCSAP, CD84, LMNB2, SV2B, CD63, RABGEF1, SERP2, LRRC8B, RRAD, ME1, MARCKS, RIMBP2, SEL1L3, TPD52L2, ZDHHC20, ATG16L1, GM2A, POLR3B, EDF1, MOSPD1, TIAM1, TMEM181,
MMAB, ALK, SGCB, MYOT, ZBTB18, FBXL2, EMX2, ELMOD3, UBE4B, ADAMTS17, STAT3, EXOC2, HES7, CEMIP2, VSTM4, CYSRT1, TBC1D20, HAUS5, PGAM5, GLIS2, ARL15, MCF2L, CHST2, CD24, GAR1,
PDE10A, SPNS1, DYNLRB1, COL11A2, SERP1, NDUFAF8, EGFR, AUTS2, TRA2A, PI4K2A, KCNK17, SRRM4, ZNF365, TRAF1, GADD45G, NR5A2, CAPN2, COQ10A, TMEM132E-DT, PHLPP2, GLS, ABHD17A, WNT2, TNRC6B, FAM53C,
SETD4, UPF1, MBP, ZNF33B, WDFY1, PIK3CD, JUN, ANAPC2, SYK, GATD1, PYROXD1, SLC4A1, SS18, SOX8, ZNF662, KASH5, CHMP7, HNRNPH1, CCN4, CHST14, CYTH2, PAIP2B, TCEA1, F11R, KXD1,
ZKSCAN1, NCAPH, FAM168A, ZC3H18, PLXDC1, CTCF, KDM6B, C1orf52, CUX1, TTC14, USP24, UBE2G1, OXA1L, TNF, NIBAN3, XAF1, EML1, CLASP2, RAB34, TP53INP2, KIF2A, MEX3B, PDK3, FH, MTRNR2L8,
ZNF501, SEH1L, RBMXL2, CANT1, STX11, PRR20E, TMCC1, BRI3BP, SULF2, STYK1, PSORS1C2, TMEM183A, ZNF740, ORC6, CD86, SAP18, PHC3, SERF2, KIF3C, UCHL5, FAM171A1, AKR7L, ANKS6, MBNL3, TLE1,
AMOTL1, MTRNR2L4, COPS2, ABL1, CCKAR, ZKSCAN8, PPIE, NOTCH1, AMFR, ZNF169, PRR20D, KCNK15, LRRC3, NDC1, COMMD3-BMI1, DHDDS, AFF2, MLH3, M6PR, ZNHIT6, SAMD12, EPHB4, COL17A1, CCAR2, C11orf16,
SLC35B4, CLEC2L, GAL3ST4, TFDP2, TSC1, IGF1R, GDA, FOXP4, EIF1B, SH3PXD2B, GNG12, ITK, KLF12, HOXA3, ORC4, ABHD5, PDPR, PAFAH1B1, FUT9, PDZD7, DNAJC3, DKK1, CAMKK1, LZTS3, KAZN,
MASP1, VASH1, MCMBP, FAM157B, DROSHA, SLC12A3, KREMEN1, HLA-DPA1, PEX13, CXXC5, NCOA3, SLC30A6, CHRNB4, CEP131, CDC123, SERF1B, GRIN3A, SLC22A10, SH3RF3, RRM1, UBE2K, TMEM105, KHNYN, ARFGEF2, CGN,
STK40, TMEM107, AQP4, MAP2K7, SMDT1, MSRB3, GDI1, MBOAT7, S100PBP, UVRAG, REEP5, LYRM7, FAM107B, EPAS1, GIMAP1, PDGFA, DFFA, GPAT4, GAL3ST3, MTRNR2L9, MID1, ABCB5, BRWD1, SOD3, TBX21,
KIAA0319, SYNGAP1, BBOF1, BMI1, FRA10AC1, TANC2, RORA, FAM32A, STIM2, TMEM254, PARD3B, CREB3L2, TTC29, SACS, SERF1A, BMPR1B, PLEKHA8, RILPL1, IMPG2
